GO term: latrotoxin receptor activity
Species: Bos taurus
Database: Gene Ontology annotations
Description: Combining with alpha-latrotoxin, a potent presynaptic neurotoxin, and transmitting the signal from one side of the membrane to the other to initiate a change in cell activity.
Identifier: GO:0016524
Parent terms: is a transmembrane signaling receptor activity
Aspect: molecular function
Evidence codes: ISS sequence or structural similarity

Genes annotated directly (1):
- ADGRL1 (adhesion G protein-coupled receptor L1): enables, ISS
